Organism: Homo sapiens
Source: Harmonizome dataset TISSUES Text-mining Tissue Protein Expression Evidence Scores
Set type: tissue
Association: protein-tissue associations from automated text-mining of biomedical literature
Measurement: association by text-mining

Genes (889):
MAPRE1, CLIP1, MAPRE2, IFNA1, IL2, CD22, DCTN1, CD19, NCAM1, GNG8, COLQ, CR2, CEP97, B2M, PDLIM7, CLASP2, APC, MYC, IFNA2, IFNB1, KIF18B, HLA-A, ANXA5, TP53, CD40,
SLAIN2, IFNAR2, CD4, B3GAT1, IFNA4, BCL2L1, CFI, CASP3, MTUS2, CD37, CLASP1, C1QBP, FMN1, IGHV3-30, MACF1, CD58, TNF, COA8, LYN, CADM1, ICAM1, PRF1, AMER2, HLA-B, MIDEAS,
IFNAR1, IL4, TFRC, CD79A, RFXANK, TMEM132D, BCR, MS4A1, CD59, SYK, IQGAP1, BAX, BCL2, BACH2, IFNA8, GAS2, STIM1, CKAP5, TF, ITGA4, CD79B, CD38, STAT2, CRIPT, CD209,
CIITA, CASP8, LARP1B, IFNA17, AICDA, B3GNT5, IFNA7, DIAPH2, MAP4, FCGR1A, CD74, PARP1, IPO4, RBPJ, CDK2, CD5, CD55, CFH, CD40LG, CSF2, CD81, KIF4A, CASP9, KIF17, MISP,
CHL1, CR1, MAPRE3, TYK2, FGR, AGBL2, HLA-DRB1, IFNA21, AURKB, CALR, CDKN1A, NXF1, TUBA1A, SGO2, TGFB1, YY1, TRAC, A4GALT, DUT, RAB8A, ATAD3B, IFNA10, FCGR2B, BLK, TNFRSF8,
IL2RA, STAT6, PLK3, JUN, RNASEL, FN1, BCL6, LPO, B3GNT4, BCL2L11, AKT1, JAK1, STAT1, FASLG, RARRES1, TNFSF13B, FUT7, NFKBIA, AMER3, PDE4DIP, BTK, B3GNT1, CD86, ICAM3, PAFAH1B1,
CD80, REXO4, HDAC6, MLPH, HSPD1, HDAC9, UBN1, PTPN11, RFTN1, CD69, LGALS7, TNFSF10, ATR, C1QL3, CXCL9, H3-7, CEP164, ISG15, H3-3A, H3-3B, SDC1, ITGAL, BIRC5, TRAF3, KLRK1,
GZMB, SPACA3, MYBL1, IRF7, CDA, RAC3, RAC1, PLCG2, APAF1, ITGAM, CLEC4M, FOS, ZCCHC7, CCND1, SRC, ZMYM4, EVI2A, IFI16, CEP43, CDK4, GAPVD1, PCSK9, ARHGEF4, OAS1, HRAS,
KLRD1, HLA-C, ALB, FADD, NUMBL, CD2, C4B, SPAST, CD9, C1S, ITGA5, CD34, MAP2, CFP, IL15, PIGL, SPIB, AIM2, XIAP, MAPT, CASP6, C20orf144, FUT9, ULBP1, PBX1,
HABP4, USP17L2, BIRC2, PTPRD, CD44, MAD1L1, PTPN12, CDKN2A, CAT, CCND3, IFNGR1, BTN3A1, MGMT, DNASE2, MEF2D, IL1A, TBCB, DIDO1, IL10, PTPN18, TPP2, RAB27A, COPS5, POLH, ZNF7,
FYN, CANX, BCL7A, HLA-E, CD6, ANKS1B, C1R, ANKRD26, WASF2, VCAM1, HOXD4, KIR2DL3, MYCL, HLA-DPA1, MYO5A, RELB, CDKN1B, GTF2B, PTPN3, TACC3, DNAH14, DNAH12, PAX5, FGFR1, WNT16,
B3GALNT1, MPLKIP, CD7, SLC5A8, PDE12, ADA, MINK1, ZFP36L1, HSPA4, TCF3, TGFB2, ORC3, RFX1, ECH1, IL1B, CARD17P, BOP1, PKN1, HDAC3, RNASEH2A, IRF1, DHFR, USP15, LCK, IFT172,
PLXNB3, STX1A, NDRG3, SORBS1, BAIAP2, KIR2DL1, NFKBID, TTBK2, KAT2A, CHST7, AIFM1, MAPKAP1, TAPBP, HLA-DMB, DNAH5, NUP155, KLRC1, KMT5B, EBNA1BP2, LTA, MTHFS, GBX1, TRAF5, CENPE, CCNB1,
BUB1B, CDC42, B3GNT3, SRPK2, ABCB1, TCL1B, CRKL, PTPA, NUBPL, CDKN2B, CYB5R5, ACTB, ACTG1, HOXC6, LIG1, PNMA6A, PEX3, ALX3, KMT2B, PAK1, NPRL3, IGH, ARHGDIA, GPC2, KANK1,
NAPG, FCGR3A, BCCIP, CTTN, CYB5R4, FLOT2, NUP153, ATF7, ITGA6, GSTA3, KPNA3, GSTA4, TNFSF15, GSTA2, TK1, FUT6, KIF3A, GSTA1, DNAH9, CYB5R1, IL9R, TMBIM4, STAG3, CYB5R2, IPO5,
NRG4, NR0B2, KMT2A, IFNA13, TOP3A, HEMGN, ELP3, PIGY, RIPK2, PSMB10, TLR9, IRF9, CDK1, BLOC1S2, DYNC1LI1, CBL, ETS1, TOP1, APOBEC2, COLEC10, CXCR5, HDAC1, NOMO1, CERS5, CD63,
SOD2, MCRIP2, VIL1, TNFRSF1A, DYNC1H1, BANK1, DNM2, STAT3, PPP1R14A, FCSK, REL, TYR, TSPO, MICA, MIR148B, CD3D, KIF22, APBA1, CKAP2, SERPINB6, GTSE1, ZW10, ZFP36L2, GOLIM4, CNTLN,
ERVW-1, ALOX5, PRAME, KIF5B, FMNL1, GIPC2, CDK5RAP2, CD48, JAK3, CD33, SEBOX, PDCD2, GPC6, PEBP1, CASP7, LAMP1, TAF15, KLHL27, APC2, DNMT3B, CD53, RAB23, STEAP3, CD82, KIFAP3,
KIF11, SUMO2, XPO1, CNTN5, ODC1, SMUG1, ELK3, TXN, TERT, GSTP1, SEPTIN4, GALK1, IFNG, TNFRSF21, CDK6, PFKFB4, CALM3, CALM2, MAPK14, CALM1, OR10A4, CCND2, CTLA4, HSPA14, ABL1,
IL7, ASPA, ST8SIA2, GPC5, TEC, IFIT3, IL6, SPAG5, HYLS1, CD46, LARS1, CLCF1, POLM, IMPDH2, POLL, STX1B, IMPDH1, RETREG1, FAU, LAMP2, RANGAP1, RANBP1, WEE1, SP1, GSK3B,
POLI, ITSN1, PPFIA3, NEGR1, PAM16, ORAI1, H1-2, NUGGC, ATL2, MIR17, PPFIA1, ZBTB16, DNMT3A, STMN1, GAB1, SFRP5, ACVR1C, DNASE1L3, BATF, PRKDC, ABL2, NUMA1, MMP10, MIR98, ZEB1,
CLC, ST8SIA6, NFKBIB, BCL7C, SFRP4, CAND2, IGLV7-43, CHST6, CRADD, FUT3, POMP, CHST2, DOCK2, MGAT5, LRPAP1, ID4, NFKBIE, GET4, NMS, DOCK5, LARGE2, DDR1, CBX7, DOK1, RECQL,
GPC4, RCC1, ARHGEF2, KCNAB2, KIF2C, NUF2, NBAS, FAT2, UNG, DNMT1, FUT5, TP53INP1, IL4R, AKAP9, PSIP1, PLXNA2, LGALS1, SYCP1, FOXP1, XPNPEP1, MYO15A, JDP2, DIAPH3, ELOC, UBD,
SP3, KLK2, TUBE1, SYTL4, AMPH, ACVR1B, SMURF2, ST3GAL3, SFTPA2, WNT9B, MYO10, ATL1, NUTF2, RHOD, AFM, GADD45B, EXO1, BUB3, CPSF4, DCTN2, MIRLET7B, UCHL3, CA7, SFRP1, FZD6,
CLPP, TIMD4, SGO1, REV3L, KAT2B, APOBEC3G, RHOQ, SERPINA9, TNFSF9, GJA1, TBCE, SUMO3, KPNA1, NLRP2, IGBP1, ESPL1, FZD7, AXIN1, NEK2, GATA5, CHGA, PLK1, NAV1, HLA-DQB1, DCK,
IL24, NFATC2, SYCP3, DVL3, GAPDH, FCRL5, PI3, RBMS2, MAP1B, TPX2, RAD50, CDH2, RING1, PFKP, TEK, ID3, SLC35B2, C3, XCL1, BLNK, TBP, FOXO3, SLC22A3, ADNP, PPL,
BAG6, IGKC, SLC22A2, WNT3, PARVA, PIKFYVE, SKP2, SMS, MRC1, HSPB8, CDC25C, PDXK, CDC6, MYRF, TRPM5, KNL1, ALOX15, CLEC12A, RANBP2, ZEB2, ST3GAL4, HOXC4, BCL3, TNNT3, NELL2,
RBSN, PCDHA2, CREBBP, NPEPPS, IRS2, ENO3, HNRNPK, UBE2D2, COIL, ACOT1, SDC2, NUCLEOLIN, FUT4, ASRGL1, PAG1, KRT81, PDE6D, PEX2, ACSL1, NIN, NBN, OXA1L, ADH5, SET, GPC1,
SFTPA1, XRCC4, ELN, RAPGEF1, RECQL4, RAD21, SRSF2, GCSAM, NEU2, AMPD2, PRC1, VDAC1, PDIA6, PCNT, TEP1, UBQLN1, ENTPD1, DST, ESR1, PLXNB1, DAXX, SLC22A1, WNT10A, RENBP, CFB,
CLCN5, CLEC4G, FXYD5, CBFA2T3, MST1R, ASNS, KDM1A, SPN, LYZ, CD68, RAP2A, AMER1, DAPK1, PNP, ST6GAL2, CORO1A, CCR6, CSAD, IFNE, KPNA2, NCR1, WNT7A, TXNRD1, CD200R1, PTK2,
PSPH, DIABLO, ISG20, BIRC3, EBAG9, CNN2, MNDA, NELL1, SPTA1, NME3, NME4, CD247, CDH13, USH2A, CDR2, PTS, LATS2, ARHGEF1, NBPF10, LSP1, DPP9, TSPAN1, GRB2, MSH2, PLS1,
PXN, SERPINA2, CACNA2D4, BTF3, ID1, TERF2, RAE1, ULBP3, ANK3, CD84, STEAP1, USO1, UTY, MIR96, ROCK1P1, NFE2, FLNB, APBB1, DTYMK, PVR, ELF3, PGAM2, NAPEPLD, E2F4, CD164,
ATAD3A, POU2F1, FRMD6, PLK4, CCR7, DPP8, KCNG1, LONP1, EIF2AK2, EEA1, ABCC3, PARP2, HDAC8, MRAP, PCNA, FANCB, SENP1, PRMT5, SBDS, PGAM1, INHBA, ARHGAP1, RGS19, PRDX5, CXCL13,
TERF1, CD52, H2AC14, H2AC7, H2AC12, STAP2, PHB1, SRSF1, H2AJ, BPGM, PLEK, RIPK1, MACROH2A2, GLB1, RHEB, H2AC17, LGALS8, H2AB1, H2AB2, RARB, H2AZ2, H2AC11, MAF, ZNF79, TYMS,
DLC1, LCP2, CRK, MYB, EIF4G1, TNFRSF10B, H2AC4, H2AC8, ROCK1, SDC4, TNFAIP2, BANF1, ATAD2, FZD3, SLC29A1, YME1L1, ADAMTS2, HOXA4, DLG4, SUV39H1, SAG, TNFRSF9, RNASE1, XBP1, HMOX2,
COG1, TMTC1, FCGRT, LY9, EMG1, CETN2, MACROH2A1, HMGB3, CFL1, VAMP2, ARHGAP32, NOTCH1, TLR3, REXO1L1P

Gene set: burkitt lymphoma cell
Malignant tumour cell of lymphoblasts derived from B-lymphocytes. Most commonly affects children in tropical Africa: both Epstein-Barr virus and immunosuppression due to malarial infection are involved. (BRENDA Tissue and Enzyme Source Ontology, BTO_0000164)
